# Peyer's patch morphogenesis

Organism: Sus scrofa
Source: Gene Ontology annotations
Aspect: biological process
Evidence codes: IEA electronic annotation

The process in which a Peyer's patch is generated and organized. Peyer's patches are typically found as nodules associated with gut epithelium with distinct internal structures including B- and T-zones for the activation of lymphocytes.

Genes annotated directly (2):
- ARTN (artemin): involved in, IEA
- RET (ret proto-oncogene): involved in, IEA

Identifier: GO:0061146
Parent terms: is a tissue morphogenesis; part of Peyer's patch development
